wobble position uridine ribose methylation
Escherichia coli K-12, Gene Ontology annotations

The process in which the ribose of uridine at position 34 in the anticodon of a tRNA is post-transcriptionally methylated at the 2'-O position.

Identifier: GO:0002132
Parent terms: is a wobble position ribose methylation
Aspect: biological process
Evidence codes: IBA biological aspect of ancestor; IMP mutant phenotype

Genes annotated directly (1):
- trmL (tRNA (cytidine/uridine-2'-O)-ribose methyltransferase): involved in, IMP PMID:20855540; IBA
